chitin catabolic process
Mus musculus, Gene Ontology annotations

The chemical reactions and pathways resulting in the breakdown of chitin, a linear polysaccharide consisting of beta-(1->4)-linked N-acetyl-D-glucosamine residues.

Identifier: GO:0006032
Synonyms: beta-1,4-linked N-acetylglucosamine catabolic process; beta-1,4-linked N-acetylglucosamine catabolism; chitin breakdown; chitin catabolism; chitin degradation
Parent terms: is a aminoglycan catabolic process; is a chitin metabolic process; is a glucosamine-containing compound catabolic process
Aspect: biological process
Evidence codes: IBA biological aspect of ancestor; IDA direct assay; IEA electronic annotation; ISO sequence orthology; ISS sequence or structural similarity

Genes annotated directly (9):
- Chi3l1 (chitinase 3 like 1): involved in, IBA
- Chia1 (chitinase, acidic 1): involved in, IDA PMID:11085997; ISS; IBA; ISO; 1 more
- Chil3 (chitinase-like 3): involved in, IBA; ISO
- Chil4 (chitinase-like 4): involved in, IBA; ISO
- Chil5 (chitinase-like 5): involved in, IBA; ISO
- Chil6 (chitinase-like 6): involved in, ISO
- Chit1 (chitinase 1): involved in, ISS; IBA; IEA; ISO
- Ctbs (chitobiase): involved in, IBA; IEA; ISO
- Ovgp1 (oviductal glycoprotein 1): involved in, IBA
